# Lung-serous Cell Of Epithelium Of Bronchus

Organism: Homo sapiens
Source: Enrichr library Tabula Sapiens
Set type: marker genes of a cell type
Resource: https://tabula-sapiens-portal.ds.czbiohub.org/

Genes (100):
RPSA, LTF, RPLP1, NDRG2, TPT1, CXCL17, RPL18A, LCN2, RPL3, RPLP2, RPS29, RPL9, RPL39, MT-CO3, RPL30, RPS3A, RPS14, RPS15A, RPS5, MT-ND4, RPL37, SLPI, SCGB3A1, RPL21, NACA,
LYZ, RPL34, RPS2, RPL6, RPL32, SSR4, RPS9, RPS16, MT-CO1, CRISP3, RPL14, EEF1A1, RPL15, RPL19, RPS18, RPL35A, RPS28, PRB4, RPS11, DMBT1, SERF2, RPS19, TCN1, MT-CYB, RPS23,
MT-ND1, RPS7, RPL36, RPL13A, PRB3, RPL12, MT-ATP6, RPL5, RPS6, MUC7, XBP1, RPL29, RPS27, SLC12A2, RPS20, RPL11, C6orf58, RPS27A, RNASE1, B2M, H3-3B, FTH1, RPL28, RPL8, GNAS,
RPS15, AZGP1, RPL10A, RPS8, RPL35, RPL7A, PIGR, RPS3, RPL27A, MT-CO2, MT-ND3, ODAM, AQP5, RPS4X, ZG16B, RPL41, WFDC2, RPS24, RPL37A, RPL18, MT-ND2, BPIFB1, FDCSP, STATH, RPS13
